gallbladder disease
Homo sapiens, DISEASES (Jensen lab), experiments channel; confidence from 1 to 5

A gastrointestinal system disease that is located in the gallbladder.

Identifier: DOID:0060262
Synonyms: gall bladder disease; Gall Bladder Diseases; gallbladder diseases
Parent terms: is a biliary tract disease
Child terms with annotated genes: cholelithiasis (62); Gallbladder Neoplasms (3)

Genes annotated directly: confidence 2, TIGA (58):
LRPPRC, ZFAND4, DBP, KRTCAP3, LRBA, TM4SF4, DCLK2, C12orf43, BCAT2, MAMSTR, SERPINA11, MARCHF8, GCKR, ZNF512, SERPINA1, SERINC3, FUT2, PPM1G, TPRX1, IFT172, OASL, SERPINA6, DYNC2LI1, SPATA31H1, FGF21,
MAB21L2, CA11, SELENOW, RPL18, ALOX5, ABCB1, IZUMO1, PLEKHH2, HNF1A, SPACA4, FNDC4, PPP4R4, HNF4A, SACK1E, SPHK2, SERPINA9, ABCG5, SULT2A1, FUT1, R3HDML, SERPINA10, BSPH1, ABCG8, ABCB4, SPPL3,
CROT, RASIP1, NRBP1, NTN5, TTC39B, WWTR1, CRX, TTPAL

Genes annotated directly: confidence 1, TIGA (61):
AAMP, ANPEP, AP3S2, ARPC2, ARPIN, ATP8B1, CAPS, CATIP, CATSPERD, CCN3, DAGLA, DDX17, DDX52, DMC1, DMPK, DMWD, DUS3L, FADS1, FADS2, FADS3, FAM227A, FECH, FEN1, FOXA3, FUT3,
FUT5, FUT6, GATA4, GPBAR1, HNF1B, IRF2BP1, JMJD1C, KCNJ4, KDELR3, LITAF, MAL2, MESP1, MESP2, MLLT10, MYPOP, MYRF, NANOS2, NARS1, NDUFA11, NOVA2, NRBF2, NRTN, PNKD, PRR22, RAB3IL1,
RANBP3, RMI2, RSPH6A, SKIDA1, SLC10A2, SLC11A1, SYMPK, TMBIM1, TMEM258, VMAC, WDR93

Further genes annotated to more specific terms (23):
- UGT1A9 (UDP glucuronosyltransferase family 1 member A9)
- HJURP (Holliday junction recognition protein)
- TNRC6B (trinucleotide repeat containing adaptor 6B)
- UGT1A8 (UDP glucuronosyltransferase family 1 member A8)
- UBXN2B (UBX domain protein 2B)
- UGT1A7 (UDP glucuronosyltransferase family 1 member A7)
- CYP7A1 (cytochrome P450 family 7 subfamily A member 1)
- SDCBP (syndecan binding protein)
- UGT1A6 (UDP glucuronosyltransferase family 1 member A6)
- REEP3 (receptor accessory protein 3)
- MROH2A (maestro heat like repeat family member 2A)
- VPS13B (vacuolar protein sorting 13 homolog B)
- SGSM3 (small G protein signaling modulator 3)
- UGT1A4 (UDP glucuronosyltransferase family 1 member A4)
- PTPN3 (protein tyrosine phosphatase non-receptor type 3)
- ADSL (adenylosuccinate lyase)
- ANO1 (anoctamin 1)
- CPS1 (carbamoyl-phosphate synthase 1)
- UGT1A1 (UDP glucuronosyltransferase family 1 member A1)
- UGT1A10 (UDP glucuronosyltransferase family 1 member A10)
- FGF3 (fibroblast growth factor 3)
- NSMAF (neutral sphingomyelinase activation associated factor)
- MRTFA (myocardin related transcription factor A)
